Organism: Canis lupus familiaris
Source: Gene Ontology annotations
Aspect: biological process
Evidence codes: IBA biological aspect of ancestor; IEA electronic annotation

Genes annotated directly (5):
- A0A8I3M9M7: involved in, IBA; IEA
- A0A8I3S2R9: involved in, IBA; IEA
- GCC2 (GRIP and coiled-coil domain containing 2): involved in, IBA; IEA
- SNX12 (sorting nexin 12): involved in, IEA
- SNX3 (sorting nexin 3): involved in, IEA

GO term: late endosome to Golgi transport
The directed movement of substances from late endosomes to the Golgi.
Identifier: GO:0034499
Synonyms: prevacuolar endosome to Golgi transport; PVE to Golgi transport
Parent terms: is a retrograde transport, endosome to Golgi; is a Golgi vesicle transport
